Set: MCIXC
Species: Homo sapiens
Database: Harmonizome dataset DepMap CRISPR Gene Dependency
Link: https://depmap.org/portal/cell_line/ACH-002160
Set type: cell line
Association: gene-cell line associations by sensitivity of cell line to gene knockdown
Measurement: relative cell proliferation

Genes (1075):
MTCL1, CAVIN1, SLC34A2, ARL15, CHEK2, TNFRSF10D, VGLL1, ERF, ANO10, ENTPD3, FMO3, MICAL1, ZNF821, SYBU, TBC1D2, NABP1, CTNNA3, EBLN1, ABCA12, DIP2A, C10orf71, KLC1, L1TD1, FRMD4B, BFSP1,
SLITRK5, CYP27A1, BEX2, ARMCX2, C8orf88, MAGOHB, N4BP2, ATP10D, CDKN1A, TPBG, PDC, MEDAG, SLC49A4, HTR2C, ZNF609, TXNDC2, RHO, TEX261, KPNA3, ATXN1, COL19A1, TFDP3, LDHD, FIGN, ZNF660,
ADARB2, OBI1, TRIM42, GPAT3, COL6A3, JPH1, MTFR1L, RTL9, PKD2, CHST13, HRCT1, LHX9, ALDH1A1, SLC25A31, ADH4, IRX4, EVX2, GMIP, CFAP210, NDRG3, DNAAF1, BFSP2, FAM184A, DSCAML1, ANGPTL2,
GNGT1, SPMIP2, AMN, C1QL4, CDH11, CPN1, PKD2L2, USP25, PWWP3B, FUT8, CASP8, TNFRSF17, ANKRD34B, CAPN13, PLD6, ACTR3B, QNG1, RERE, TRMO, SCAI, LAMA3, GLG1, CBR1, LMBRD1, LIMCH1,
PIWIL2, PCDH10, ATF6, CD226, CLN5, USP3, ARMCX1, FAM170B, AK8, SLC16A7, BTBD16, SAMD7, GALR1, SEMA4A, SPPL3, MITD1, CLSTN2, PDLIM5, GPR155, APOB, ASB15, C2CD5, PLA2G2F, STBD1, LAMA5,
HIRIP3, PLPP2, UNC5A, GDA, HECW2, PREX1, B3GALT1, SLC4A2, AOX1, RGS9BP, PCDHB11, FLRT1, SAMTOR, TMIE, SND1, MYBPC3, HAGH, TNFRSF1A, IL17A, PFKM, ADH6, SNX8, HCRTR2, NAP1L3, PNP,
TOX3, MSH4, SLC1A4, FAM241A, GRIN2B, MLLT10, HGF, ARL2BP, SYNE3, GRK7, RTBDN, BMPR1B, KDM3B, CA13, NUFIP2, DCST2, RASGRP1, HMG20B, MVP, ZC3H14, GFRA2, CYP39A1, KBTBD8, BAX, CLDND1,
DOCK9, ADHFE1, CCNJ, LMF1, PJVK, GSX1, IL19, PCDHGA1, P2RY10, NFASC, SHROOM1, FAM171A1, LRSAM1, ZFYVE9, TCHP, C1orf226, COPS7B, OSBPL8, MFAP3L, ADGRG6, NT5DC3, TAGAP, MAP1LC3A, COL4A2, MAGEC3,
AZIN2, KIF16B, NR1I3, PLXNA1, PDE1B, RAD51AP1, BSND, KRTAP12-1, MAN1A2, RIMOC1, MAP7D3, SYCE3, DSC1, WDFY4, ATP2A3, NBEAL2, STIMATE, ACKR5, BEST1, P2RX7, PCDH17, HTR1A, H2BW2, KIDINS220, ADAMTS10,
NLRP14, ADAMTSL4, CDX4, IFIT2, RNF122, GPR83, MXD1, CPPED1, CLEC4E, TP53I11, ZNF704, TNFSF4, G6PC2, ATP8A1, TMEM235, MGST2, MMRN2, CASK, TMEM259, OTUD4, CEBPE, ABCC9, BCAT2, CGNL1, SIDT1,
PLSCR5, HPCAL1, TBC1D1, TMPRSS6, ROBO2, FCRL1, BCO2, IGDCC4, CSRP3, RAVER2, PCDHB1, SPATS1, FLI1, SEMA7A, AMTN, RUFY2, ESD, SLC4A3, CLCN3, CEP128, CDCA7, GRIK2, ZBTB22, FZD8, SMCHD1,
RAB23, FZD2, EPHA2, PROS1, PGAP1, HOXB4, RALBP1, LGI1, PIAS4, AGO3, SLC5A8, NHSL1, ZXDC, ADGRB2, SNX11, CMC4, KANK1, FLNB, PNPLA3, TRPV2, NAT16, SSTR1, SLC12A2, ZNF563, PTPRK,
LMTK3, ZBTB41, SYT6, CD200R1L, SPRR4, IQCF3, GZMA, NTRK1, NOVA1, TTLL6, TMEM45B, SPMIP8, UPK3A, NCDN, FUT4, MYL1, FST, SLCO3A1, CHMP2B, ABI3BP, TXNIP, TMPPE, SKOR1, TMEM234, KCND1,
PRR23C, PMAIP1, PATZ1, BDKRB1, NMT2, MTMR1, EFCC1, CAGE1, SRD5A1, RNF43, GABRB1, AICDA, DYRK1A, BEGAIN, ALX4, B3GNT9, DUOXA2, TFF3, KL, ALDH3A1, TMEM117, ADAMTSL3, HAPLN3, COL4A3, SMIM2,
F2RL1, PHETA1, ALDH1L2, TKTL1, RXFP3, ARHGAP20, GIT2, EDDM3B, USP48, ODAD3, ACR, CLEC14A, DCAF4L2, PLIN3, TSHB, GID8, GNB3, CNKSR2, PRKAB1, GPR162, SMARCAD1, CLRN1, ARL9, TSBP1, AKAIN1,
MNDA, TPCN2, SLC43A2, CIART, CCT6B, TPH2, TLDC2, CYP2C9, TERT, BCAN, UNC5B, ADGRV1, PIANP, MAGEA4, LDLRAD3, NUP210, IP6K2, LHPP, PAIP2, H1-10, EFCAB7, POU3F4, GNPTAB, ARHGEF4, TCEA1,
SYN1, BNC1, PLEKHG4, XPR1, C5orf63, PPM1K, AANAT, INPP5B, SAT2, GCNT1, NBN, SCN1A, CYLD, MC2R, CFAP97D1, SNX27, CYP20A1, IFRD2, LAMB4, KRTAP10-10, LARP4, LZIC, GLDC, FTCD, DLX2,
LARP1, DDR2, PHF3, GABPB2, GRIN3B, LIMD1, GABRE, KIAA1549L, ACP5, TRIM8, HSPBP1, P2RY1, DGKH, PLXND1, MAPKAPK3, ADAM2, VDAC2, GTSF1L, BOLA1, DLEU7, TLR9, GABRA6, C1QB, CCDC88B, MGAT4B,
ARX, GLOD4, MRPL52, ORC2, TPPP2, MBLAC1, CXXC5, PSME4, SRCIN1, RRBP1, DACT3, SP100, SH3KBP1, RHBDL3, HRH1, ANP32E, NAGK, MGAT4C, STARD5, LIG3, UBE2K, FADS2, RAB11FIP5, SAMD13, KIF21B,
SKAP2, PPT2, SLC12A5, PHF7, RAPSN, RAPGEF4, AZIN1, PGC, PIK3R5, SARDH, SYT1, GAS2, NUP188, DOCK4, KCND3, ASIC1, TMEM121, MROH1, ANK2, ZNF341, SHH, MTNR1B, ZNF710, CDC20B, HDAC9,
MLXIPL, SLC41A3, REXO5, LRRC8A, PEX11A, FRMD8, TANC1, NEFH, TRMT9B, KRT15, FBXO30, ROR1, CEACAM21, OTUD6B, CALHM4, OVOL2, UROC1, PPP1R3B, RBIS, LAMA4, TLCD5, MCFD2, BTNL3, NEGR1, NXN,
LHB, TRAM1L1, TROAP, FNDC4, IFNA16, GK2, DIAPH3, RNF223, PPP1R3F, RBM24, TMEM221, NKAPD1, EPHX2, KPLCE, NRSN1, STRA6, ERI1, IQGAP2, SLC25A44, CFAP263, HBP1, DYNC2I2, PRKAR2B, SMOX, IQGAP3,
HRC, GLP1R, ZNF12, ATP8B4, CACFD1, GDPD4, BTBD6, GALM, FKBP10, CC2D2B, IMPDH1, ASB11, KLHL41, ABCA4, PQBP1, NKAIN2, ZNF326, HIBADH, NEURL4, GPR160, FAM76A, FASLG, MMP14, GUSB, ECSIT,
BOD1L1, TDP2, GML, CLEC3B, CCL13, LMTK2, ALKAL2, CDV3, CNPY2, APOLD1, USP30, TMEM120B, BCL9, NXPH3, FYB1, SYNGAP1, ANKRD26, THAP5, MTRF1, FSHR, CREB1, CLU, CLCNKB, RIN3, C20orf144,
FRAS1, CREB3L3, NEO1, NTN1, FCGRT, FAM204A, GRB7, PPP1R13B, ALX1, ANXA9, ITGA4, PLCE1, KBTBD2, MTIF2, SCAMP5, DGKZ, FOXP3, CSGALNACT2, TPP1, RAB40AL, CBLN1, GIMAP5, CCDC54, FRY, FAM241B,
CBY1, EIF3K, TNIP1, UBASH3A, GPR26, CXXC4, ELOVL3, CCDC134, TAS2R16, BRPF3, GTPBP2, AGPAT5, PRKD2, GLRA3, ZNF800, C2, RAB27B, TBK1, TMBIM6, ZNF84, TMCC1, DUS4L, RALYL, PCDHA2, PRRT1,
DEFB126, TAFA3, FMO1, OSBPL1A, TLK1, KCNE1, EMC2, WNT5A, RTN4RL2, SP140, IGFBP2, PDSS2, ARSI, ST14, LPCAT3, MSH3, ARL14EP, ABCC2, LZTR1, MMRN1, CST3, ANKRD1, GTPBP8, SPSB2, C19orf73,
RNF115, PATJ, POU3F2, GPSM2, MTCL2, SPART, NFU1, EDNRB, DNAJA4, ANKRD31, MAGEB18, GAREM1, OS9, GPX6, ST7, GPATCH2, CCDC144A, KIF20B, CLPTM1, OTOP3, CBLL1, DSG3, CNPPD1, WDFY2, PTPRZ1,
GTF2I, BAZ1B, CAVIN4, ADH1A, NT5C2, PITPNM2, WASF3, GAS2L3, ING4, TNIK, CAMK2D, CRYBA4, PPY, NIPSNAP3B, CCSER2, CLIC5, B3GNT7, STEEP1, SERPINH1, TBXA2R, CLDND2, RAB8B, DNAJC19, S100G, PPP4R3A,
LPIN3, CSTPP1, PRELID3A, LRRC4B, ELOVL7, SAGE1, SOSTDC1, STATH, UBE2D4, MRPL44, PAG1, POLR3D, FCN3, LY6G5C, IQCC, ZNF219, HMGCLL1, GFPT2, ZBTB8A, BAIAP2, POLH, TFCP2, UBOX5, IHH, SIL1,
KIF17, HPGDS, EFNA3, IFNA10, CIP2A, ITGB4, NDUFA3, HS3ST6, CYP8B1, REPS1, SLC4A9, CA12, SAXO5, DGCR6, AMZ2, EVPL, MB, NSFL1C, NKX6-1, UGT2B15, WNT3, KLF11, ZNF135, TEX11, GABRR2,
ZNF549, CTDSPL2, LRRC42, MRPS18C, THRSP, PLCB1, WDR20, PTPN13, RWDD2B, TMEM187, TRMT1L, PHF20, NDUFS7, PCDHA9, ACTA2, FZD9, STKLD1, WDR27, CAMK2A, GLIS1, LIG1, PLAG1, NHLRC3, FERD3L, GZMK,
CMTM2, SCN5A, CHIT1, TMEM223, FMNL1, C17orf75, NGFR, RNF123, SOAT2, AASDH, ZBTB24, NECTIN2, ARAP1, HSF2, CXCL13, CLK1, FSD1, ENPP7, NOSIP, CLPP, NIPA2, NMNAT3, GTPBP1, LCK, TRIM4,
DOCK8, TCL1A, PWWP3A, RNASE7, RASGEF1C, RFX8, GRM8, MORF4L2, ANKRA2, SPOP, RGS4, FGB, TSFM, DOCK3, TNC, UBE2J2, TUT4, ANKRD30B, GLRX3, TRIQK, INPP4B, MESD, NRXN1, KCTD8, FAM168A,
USP20, FASTKD5, LNPK, MFSD6, IFT81, EPHA3, ZW10, AOC1, EPHB2, VENTX, TTC39B, CTLA4, ELF3, UQCC3, DDX19A, NIF3L1, TOMM70, CD58, TMEM158, ZNF441, ARL14EPL, POLG, MSLN, LRMDA, DMRT1,
THEM5, WFIKKN1, DCAF15, NPY2R, ZNF235, PPP5C, B4GALNT1, CCBE1, C1QL2, FLNC, ZSWIM3, CATSPERT, ZSCAN25, MRPS30, TDRKH, PLA2G5, SNX15, TTC31, DNAH10, CHCHD10, LIPT2, IFFO2, HSP90AB1, SPOCD1, TMEM242,
TRH, CPNE4, PSMA8, CIZ1, SYNDIG1, PLAAT2, BAG6, LIX1, TRIM67, SLC2A10, CIRSR, STK36, TTC22, NHLRC1, UBA7, TMEM134, YLPM1, PAPPA, ZCCHC2, CNPY4, DPYSL2, TRIM69, UROS, MCPH1, WNT1,
WFDC11, PHYKPL, TAS2R14, TDRD9, SQOR, C21orf58, ALPK1, ZDHHC3, SEMA3F, SLC27A3, TUFM, MOGAT1, DDX28, LHCGR, PPP1R1B, BCL2L12, STXBP6, BCHE, BDH2, ZC2HC1A, MTX1, BATF, GPLD1, YME1L1, PKN1,
NUDT12, KCTD17, KLHL11, ARAP3, TNNC2, SESN1, ZNF317, CRISP1, AJAP1, EDC4, WDR45B, KLHL36, TLE6, RUNDC3A, TAF9, CCR3, C5orf52, DLGAP5, CHFR, ITIH3, TMEM65, NKAIN1, FOXB2, AMIGO1, MTO1,
TMEM239, PBXIP1, SNRPA, BRD1, B3GALT4, ATP2B4, CCDC90B, ST6GALNAC5, PEX16, CATIP, ZBTB39, NDUFA12, EEF1AKMT1, DSCC1, ZNF524, PALB2, EXOC6, TRIM45, ZNF460, ACE, NKX6-2, POLR1D, BANK1, DUSP9, BCL2,
SKIC2, H2AC21, SLC25A38, ATXN7L3, IDUA, TENM1, ATM, DNM3, CYP1B1, JPH2, TRIP4, ALOX12B, ZNHIT1, KAT7, MYO7A, HID1, ATP5PF, ABHD16A, NSMCE4A, ATP1B3, MYH11, B4GALT3, MRPL47, AP3M2, P2RX3,
LBH, CNOT12, SAMD11, TM9SF3, KCTD4, NDUFC1, CREB3L2, F2RL3, MAF1, XPNPEP2, PITRM1, PARM1, WDR31, GDF2, MATK, TMIGD1, POM121L2, HSD17B12, TMEM106A, MRPS33, LMO7, SGPP2, H2BC14, CBLB, ARRB1,
RS1, RIGI, FAM117A, ELMOD3, KCNJ16, TLCD2, LBP, PEMT, AOC2, HOXD12, PLEKHB1, ERBB4, TRMT6, PLA2G4F, EXOC3L4, LRRC3C, DPEP2, LARGE2, TSTD1, TRIM55, TGFBR3L, CHST12, CSF3R, NIM1K, MINAR1
